Organism: Saccharomyces cerevisiae S288C
Source: Alliance of Genome Resources disease annotations
Evidence codes: IEA electronic annotation

Associated genes (1):
- JAC1 (J-type chaperone JAC1): implicated via orthology, IEA based on HSCB (Hsa)

Disease: sideroblastic anemia 5
A sideroblastic anemia that is characterized by abnormal iron accumulation in the mitochondria or erythroid cells that has material basis in compound heterozygous mutation in the HSCB gene on chromosome 22q12.
Identifier: DOID:0061007
Synonyms: SIDBA5
Parent terms: is a autosomal recessive disease; is a sideroblastic anemia
